BIOCARTA_TNFR1_PATHWAY
Homo sapiens, MSigDB C2, Enrichment Map gene sets

Genes (27):
- ARHGDIB (Rho GDP dissociation inhibitor beta)
- BAG4 (BAG cochaperone 4)
- CASP2 (caspase 2)
- CASP3 (caspase 3)
- CASP8 (caspase 8)
- CRADD (CARD and death domain containing adaptor protein)
- DFFA (DNA fragmentation factor subunit alpha)
- DFFB (DNA fragmentation factor subunit beta)
- FADD (Fas associated via death domain)
- JUN (Jun proto-oncogene, AP-1 transcription factor subunit)
- LMNA (lamin A/C)
- LMNB2 (lamin B2)
- MADD (MAP kinase activating death domain)
- MAP2K4 (mitogen-activated protein kinase kinase 4)
- MAP3K1 (mitogen-activated protein kinase kinase kinase 1)
- MAP3K7 (mitogen-activated protein kinase kinase kinase 7)
- MAPK8 (mitogen-activated protein kinase 8)
- PAK1 (p21 (RAC1) activated kinase 1)
- PARP1 (poly(ADP-ribose) polymerase 1)
- PRKDC (protein kinase, DNA-activated, catalytic subunit)
- RB1 (RB transcriptional corepressor 1)
- RIPK1 (receptor interacting serine/threonine kinase 1)
- SPTAN1 (spectrin alpha, non-erythrocytic 1)
- TNF (tumor necrosis factor)
- TNFRSF1A (TNF receptor superfamily member 1A)
- TRADD (TNFRSF1A associated via death domain)
- TRAF2 (TNF receptor associated factor 2)
